Relations of Homo sapiens FAXC in curated interaction databases, through Pathway Commons

FAXC interacts with ACADM (BioGRID) [PMID 26344197]; ALDH6A1 (BioGRID) [PMID 26344197]; ATF6B (BioGRID) [PMID 33961781]; ATP12A (BioGRID) [PMID 33961781]; ATP8B2 (BioGRID) [PMID 33961781]; AURKA (BioGRID) [PMID 33961781]; BTAF1 (BioGRID) [PMID 33961781]; CARD19 (BioGRID) [PMID 33961781]; CCT8 (BioGRID) [PMID 26344197]; CEP290 (BioGRID) [PMID 33961781]; CERK (BioGRID) [PMID 33961781]; CHCHD3 (BioGRID) [PMID 33961781]; CHCHD6 (BioGRID) [PMID 33961781]; CHEK1 (BioGRID) [PMID 33961781]; CHSY1 (BioGRID) [PMID 33961781]; CLASP1 (BioGRID) [PMID 33961781]; CLASP2 (BioGRID) [PMID 33961781]; CSNK1E (BioGRID) [PMID 33961781]; CSNK1G2 (BioGRID) [PMID 33961781]; CSNK1G3 (BioGRID) [PMID 33961781]; CTC1 (BioGRID) [PMID 33961781]; CTU1 (BioGRID) [PMID 33961781]; CTU2 (BioGRID) [PMID 33961781]; DAXX (BioGRID) [PMID 33961781]; DDX20 (BioGRID) [PMID 33961781].
FAXC interacts with DPP9 (BioGRID) [PMID 33961781]; DSE (BioGRID) [PMID 33961781]; ECT2 (BioGRID) [PMID 33961781]; ESD (BioGRID) [PMID 26344197]; EVI5L (BioGRID) [PMID 33961781]; FBXO45 (BioGRID) [PMID 33961781]; FOXK1 (BioGRID) [PMID 33961781]; FOXK2 (BioGRID) [PMID 33961781]; GEMIN2 (BioGRID) [PMID 33961781]; GEMIN4 (BioGRID) [PMID 33961781]; GEMIN8 (BioGRID) [PMID 33961781]; GOLGA4 (BioGRID) [PMID 33961781]; GTPBP6 (BioGRID) [PMID 33961781]; HBS1L (BioGRID) [PMID 33961781]; IMMT (BioGRID) [PMID 33961781]; INTS6 (BioGRID) [PMID 33961781]; KIF14 (BioGRID) [PMID 33961781]; KNTC1 (BioGRID) [PMID 33961781]; MAU2 (BioGRID) [PMID 33961781]; MCM10 (BioGRID) [PMID 33961781]; METTL15 (BioGRID) [PMID 33961781]; MSN (BioGRID) [PMID 26344197]; MTX2 (BioGRID) [PMID 33961781]; MTX3 (BioGRID) [PMID 33961781]; MYCBP2 (BioGRID) [PMID 33961781].
FAXC interacts with MYO9B (BioGRID) [PMID 33961781]; NCAPD3 (BioGRID) [PMID 33961781]; NCAPG2 (BioGRID) [PMID 33961781]; NCAPH2 (BioGRID) [PMID 33961781]; NIPBL (BioGRID) [PMID 33961781]; ODR4 (BioGRID) [PMID 33961781]; PDPK1 (BioGRID) [PMID 33961781]; PGBD1 (BioGRID) [PMID 33961781]; PGBD2 (BioGRID) [PMID 33961781]; PHLDB3 (BioGRID) [PMID 33961781]; PLD1 (BioGRID) [PMID 33961781]; PLEKHG4 (BioGRID) [PMID 33961781]; PNPLA6 (BioGRID) [PMID 33961781]; POLR1A (BioGRID) [PMID 33961781]; POLR1B (BioGRID) [PMID 33961781]; POLR1E (BioGRID) [PMID 33961781]; POLR1G (BioGRID) [PMID 33961781]; POLRMT (BioGRID) [PMID 33961781]; PRORP (BioGRID) [PMID 33961781]; PTPN4 (BioGRID) [PMID 33961781]; RAE1 (BioGRID) [PMID 33961781]; RECQL4 (BioGRID) [PMID 33961781]; RNF138 (BioGRID) [PMID 33961781]; SAMM50 (BioGRID) [PMID 33961781]; SCAI (BioGRID) [PMID 33961781].
FAXC interacts with SETX (BioGRID) [PMID 33961781]; SLC9A1 (BioGRID) [PMID 33961781]; SLMAP (BioGRID) [PMID 33961781]; SMC2 (BioGRID) [PMID 33961781]; SMC4 (BioGRID) [PMID 33961781]; SPTLC2 (BioGRID) [PMID 33961781]; SREBF2 (BioGRID) [PMID 33961781]; STK17B (BioGRID) [PMID 33961781]; STN1 (BioGRID) [PMID 33961781]; TBC1D9 (BioGRID) [PMID 33961781]; TBC1D9B (BioGRID) [PMID 33961781]; TBL2 (BioGRID) [PMID 33961781]; TEFM (BioGRID) [PMID 33961781]; TEX2 (BioGRID) [PMID 33961781]; TIMELESS (BioGRID) [PMID 33961781]; TNPO3 (BioGRID) [PMID 33961781]; TOMM22 (BioGRID) [PMID 33961781]; TYK2 (BioGRID) [PMID 33961781]; TYW1 (BioGRID) [PMID 33961781]; TYW3 (BioGRID) [PMID 33961781]; UBB (BioGRID) [PMID 33961781]; UFSP2 (BioGRID) [PMID 33961781]; USP46 (BioGRID) [PMID 33961781]; VAPA (BioGRID) [PMID 33961781]; VAPB (BioGRID) [PMID 33961781].
FAXC interacts with VPS26A (BioGRID) [PMID 33961781]; VPS26B (BioGRID) [PMID 33961781]; VPS39 (BioGRID) [PMID 33961781]; VPS8 (BioGRID) [PMID 33961781]; WDR48 (BioGRID) [PMID 33961781]; ZBED4 (BioGRID) [PMID 33961781]; ZMYND8 (BioGRID) [PMID 33961781]; ZNF101 (BioGRID) [PMID 33961781]; ZNF253 (BioGRID) [PMID 33961781]; ZNF592 (BioGRID) [PMID 33961781]; ZNF627 (BioGRID) [PMID 33961781]; ZNF687 (BioGRID) [PMID 33961781]; ZNF703 (BioGRID) [PMID 33961781]; ZNF724 (BioGRID) [PMID 33961781]; ZNF92 (BioGRID) [PMID 33961781].